Organism: Canis lupus familiaris
Source: Gene Ontology annotations
Aspect: biological process
Evidence codes: IBA biological aspect of ancestor; IEA electronic annotation

Genes annotated directly (5):
- SYT6 (synaptotagmin 6): involved in, IEA
- RIMS1 (regulating synaptic membrane exocytosis 1): involved in, IEA
- EQTN (equatorin): involved in, IEA; IBA
- ZP4 (zona pellucida glycoprotein 4): involved in, IEA
- RAB3A (RAB3A, member RAS oncogene family): involved in, IBA; IEA

GO term: acrosomal vesicle exocytosis
The calcium ion regulated exocytosis which results in fusion of the acrosomal vesicle with the plasma membrane of the sperm as part of the acrosome reaction.
Identifier: GO:0060478
Synonyms: acrosome exocytosis
Parent terms: is a calcium-ion regulated exocytosis; part of acrosome reaction
